# COL4A1

Organism: Homo sapiens
Source: Harmonizome dataset Pathway Commons Protein-Protein Interactions
Set type: interacting protein
Association: protein-protein associations from low-throughput or high-throughput protein-protein interaction data
Measurement: association by data aggregation

collagen, type IV, alpha 1. This gene encodes a type IV collagen alpha protein. Type IV collagen proteins are integral components of basement membranes. This gene shares a bidirectional promoter with a paralogous gene on the opposite strand. The protein consists of an amino-terminal 7S domain, a triple-helix forming collagenous domain, and a carboxy-terminal non-collagenous domain. It functions as part of a heterotrimer and interacts with other extracellular matrix components such as perlecans, proteoglycans, and laminins. In addition, proteolytic cleavage of the non-collagenous carboxy-terminal domain results in a biologically active fragment known as arresten, which has anti-angiogenic and tumor suppressor properties. Mutations in this gene cause porencephaly, cerebrovascular disease, and renal and muscular defects. Alternative splicing results in multiple transcript variants. [provided by RefSeq, Dec 2014] (NCBI Entrez Gene Database, 1282)

Genes (48):
ACHE, APCS, APP, BMP3, CD36, CD93, COCH, COL16A1, COL2A1, COL4A2, COL6A1, COL7A1, COLGALT1, COLGALT2, CRTAP, DCN, DISC1, FBLN2, FN1, FYN, HABP2, ITGAV, KLK6, MAG, MATN2,
MMP9, NID1, NID2, OSM, P3H1, P3H2, P3H3, PDGFA, PDGFB, PLOD1, PLOD2, PLOD3, PPIB, PXN, SAA1, SAA2, SAA4, SERPINE2, SMAD1, TGFBI, THBS1, UBC, VHL

Link: http://www.ncbi.nlm.nih.gov/gene/1282
